Disease: susceptibility to localized juvenile periodontitis
Species: Homo sapiens
Database: GenCC gene-disease validity submissions
Identifier: MONDO:0018643

Genes (1):
- FPR1 (formyl peptide receptor 1): supportive (autosomal recessive, Orphanet) PMID:19722801
